Organism: Homo sapiens
Source: MSigDB 2026.2.Hs, GO biological process

Members (124):
- DPYD (dihydropyrimidine dehydrogenase)
- ENO4 (enolase 4)
- PGAM2 (phosphoglycerate mutase 2)
- MLXIPL (MLX interacting protein like)
- PFKFB3 (6-phosphofructo-2-kinase/fructose-2,6-biphosphatase 3)
- LDHA (lactate dehydrogenase A)
- ADA (adenosine deaminase)
- PDE8A (phosphodiesterase 8A)
- ALDOC (aldolase, fructose-bisphosphate C)
- DPYS (dihydropyrimidinase)
- GPI (glucose-6-phosphate isomerase)
- HINT1 (histidine triad nucleotide binding protein 1)
- TRIM63 (tripartite motif containing 63)
- BPGM (bisphosphoglycerate mutase)
- PGM1 (phosphoglucomutase 1)
- GAPDHS (glyceraldehyde-3-phosphate dehydrogenase, spermatogenic)
- STING1 (stimulator of interferon response cGAMP interactor 1)
- PFKM (phosphofructokinase, muscle)
- ZBTB20 (zinc finger and BTB domain containing 20)
- INS (insulin)
- GIT1 (GIT ArfGAP 1)
- MLST8 (MTOR associated protein MLST8)
- NT5C1A (5'-nucleotidase, cytosolic IA)
- SIRT6 (sirtuin 6)
- ALDOA (aldolase, fructose-bisphosphate A)
- ADPGK (ADP dependent glucokinase)
- NT5C1B (5'-nucleotidase, cytosolic IB)
- FOXK2 (forkhead box K2)
- JMJD8 (jumonji domain containing 8)
- NT5E (5'-nucleotidase ecto)
- AMPD3 (adenosine monophosphate deaminase 3)
- PFKFB1 (6-phosphofructo-2-kinase/fructose-2,6-biphosphatase 1)
- PDE1A (phosphodiesterase 1A)
- PPARA (peroxisome proliferator activated receptor alpha)
- TPI1 (triosephosphate isomerase 1)
- GCK (glucokinase)
- ALDOB (aldolase, fructose-bisphosphate B)
- UCP2 (uncoupling protein 2)
- PRKAA1 (protein kinase AMP-activated catalytic subunit alpha 1)
- PRKAG3 (protein kinase AMP-activated non-catalytic subunit gamma 3)
- PDE4B (phosphodiesterase 4B)
- NUPR1 (nuclear protein 1, transcriptional regulator)
- PRKAG2 (protein kinase AMP-activated non-catalytic subunit gamma 2)
- NT5C3A (5'-nucleotidase, cytosolic IIIA)
- ACTN3 (actinin alpha 3)
- SLC2A6 (solute carrier family 2 member 6)
- ENO3 (enolase 3)
- PDE4A (phosphodiesterase 4A)
- RPTOR (regulatory associated protein of MTOR complex 1)
- HPRT1 (hypoxanthine phosphoribosyltransferase 1)
- PDE7A (phosphodiesterase 7A)
- PGAM1 (phosphoglycerate mutase 1)
- PFKL (phosphofructokinase, liver type)
- CDA (cytidine deaminase)
- HK1 (hexokinase 1)
- FBP1 (fructose-bisphosphatase 1)
- IGF1 (insulin like growth factor 1)
- PGK2 (phosphoglycerate kinase 2)
- EP300 (EP300 lysine acetyltransferase)
- HK2 (hexokinase 2)
- PDE2A (phosphodiesterase 2A)
- TIGAR (TP53 induced glycolysis regulatory phosphatase)
- PDE4D (phosphodiesterase 4D)
- PDE5A (phosphodiesterase 5A)
- HKDC1 (hexokinase domain containing 1)
- HK3 (hexokinase 3)
- PPP2CA (protein phosphatase 2 catalytic subunit alpha)
- ENO1 (enolase 1)
- APP (amyloid beta precursor protein)
- NUDT18 (nudix hydrolase 18)
- MTOR (mechanistic target of rapamycin kinase)
- ENTPD5 (ectonucleoside triphosphate diphosphohydrolase 5)
- UPP1 (uridine phosphorylase 1)
- ZBTB7A (zinc finger and BTB domain containing 7A)
- ENO2 (enolase 2)
- PDE10A (phosphodiesterase 10A)
- ENTPD4 (ectonucleoside triphosphate diphosphohydrolase 4)
- EIF6 (eukaryotic translation initiation factor 6)
- HIF1A (hypoxia inducible factor 1 subunit alpha)
- PRXL2C (peroxiredoxin like 2C)
- FOXK1 (forkhead box K1)
- PDE9A (phosphodiesterase 9A)
- NT5DC4 (5'-nucleotidase domain containing 4)
- UCHL1 (ubiquitin C-terminal hydrolase L1)
- GNAT1 (G protein subunit alpha transducin 1)
- PDE4C (phosphodiesterase 4C)
- SLC4A4 (solute carrier family 4 member 4)
- NCOR1 (nuclear receptor corepressor 1)
- CBFA2T3 (CBFA2/RUNX1 partner transcriptional co-repressor 3)
- PGAM4 (phosphoglycerate mutase family member 4)
- XDH (xanthine dehydrogenase)
- GAPDH (glyceraldehyde-3-phosphate dehydrogenase)
- PDE7B (phosphodiesterase 7B)
- PDE8B (phosphodiesterase 8B)
- OGT (O-linked N-acetylglucosamine (GlcNAc) transferase)
- ARL2 (ARF like GTPase 2)
- UPB1 (beta-ureidopropionase 1)
- NT5C (5', 3'-nucleotidase, cytosolic)
- PFKFB4 (6-phosphofructo-2-kinase/fructose-2,6-biphosphatase 4)
- SRC (SRC proto-oncogene, non-receptor tyrosine kinase)
- PFKFB2 (6-phosphofructo-2-kinase/fructose-2,6-biphosphatase 2)
- PRKACA (protein kinase cAMP-activated catalytic subunit alpha)
- GDA (guanine deaminase)
- ENTPD1 (ectonucleoside triphosphate diphosphohydrolase 1)
- PRKAA2 (protein kinase AMP-activated catalytic subunit alpha 2)
- GCKR (glucokinase regulator)
- NT5C2 (5'-nucleotidase, cytosolic II)
- NT5M (5',3'-nucleotidase, mitochondrial)
- PRKAG1 (protein kinase AMP-activated non-catalytic subunit gamma 1)
- PGK1 (phosphoglycerate kinase 1)
- FLCN (folliculin)
- IFNG (interferon gamma)
- UPP2 (uridine phosphorylase 2)
- PSEN1 (presenilin 1)
- ENTPD7 (ectonucleoside triphosphate diphosphohydrolase 7)
- PFKP (phosphofructokinase, platelet)
- P2RX7 (purinergic receptor P2X 7)
- PKLR (pyruvate kinase L/R)
- ARNT (aryl hydrocarbon receptor nuclear translocator)
- ENTPD6 (ectonucleoside triphosphate diphosphohydrolase 6)
- PKM (pyruvate kinase M1/2)
- INSR (insulin receptor)
- PNP (purine nucleoside phosphorylase)
- HDAC4 (histone deacetylase 4)

Gene list: GOBP_RIBONUCLEOTIDE_CATABOLIC_PROCESS
ribonucleotide catabolic process
Exact source: GO:0009261
